# positive regulation of tau-protein kinase activity

Organism: Homo sapiens
Source: miEAA, miRPathDB GO Biological process mature

microRNAs (4):
hsa-miR-152-3p hsa-miR-501-5p hsa-miR-185-5p hsa-miR-425-5p
